Decreased Effector Memory CD8-positive, Alpha-Beta T Cell Number MP:0010851
Mus musculus, Enrichr library MGI Mammalian Phenotype Level 4 2024

Set type: genes associated with a phenotype
Resource: http://www.informatics.jax.org/

Genes (11):
Clpp Bach2 Tmem127 Diaph1 Cog6 Nfkb2 Agk Gmds Hbs1l Nek8 Klhl6
